GO term: interleukin-12 alpha subunit binding
Species: Rattus norvegicus
Database: Gene Ontology annotations
Description: Binding to the alpha subunit of interleukin-12.
Identifier: GO:0042164
Synonyms: CLMFp35 binding; IL-12A binding; IL-12p35 binding; NKSFp35 binding
Parent terms: is a interleukin-12 binding
Aspect: molecular function
Evidence codes: IBA biological aspect of ancestor; IDA direct assay; IEA electronic annotation; ISO sequence orthology

Genes annotated directly (1):
- Il12b (interleukin 12B): enables, IDA PMID:16716808; IBA; IEA; ISO
